Set: interleukin-3 receptor complex
Species: Homo sapiens
Database: Enrichr library Jensen COMPARTMENTS
Set type: proteins located in a subcellular compartment
Resource: http://compartments.jensenlab.org/

Genes (45):
ARHGEF1 BACE2 BCL2L11 C5AR1 CARS1 CARTPT CCNA2 CD151 CD19 CD207 CD22 CD33 CD47 CD58 CRLF2 CSF2 CSF2RA CSF2RB DYNC1I2 ENPP3 EPO EPOR FCGR2B FCGR3A FCGR3B
GAB2 IDUA IL3 IL3RA IL5 IL7R IRF8 JAK2 MPL NPTN RGMA SHC1 SIRPA STAT5A STAT5B TMOD4 TNFRSF9 TSLP TXNIP VPS13A
